regulation of exit from mitosis (GO:0007096)
Danio rerio, FishEnrichr library GO Biological Process 2018

Set type: genes annotated to a Gene Ontology biological process

Genes (9):
- cdc14aa (cell division cycle 14Aa)
- cdc14ab (cell division cycle 14Ab)
- cdc14b (cell division cycle 14B)
- cdca5 (cell division cycle associated 5)
- cdkn1ba (cyclin dependent kinase inhibitor 1Ba)
- cdkn1bb (cyclin dependent kinase inhibitor 1Bb)
- gnl2 (G protein nucleolar 2)
- gnl3 (G protein nucleolar 3)
- swap70b (switching B cell complex subunit SWAP70b)
